Organism: Homo sapiens
Source: DisGeNET, all sources
Class: Disease or Syndrome

Score below 0.1, mostly text-mined (19):
FKBP1A, FKBP1B, FKBP2, FKBP3, FKBP4, FKBP5, IL6, NKTR, PPIA, S100A8, FKBP9, PPIL2, PPIL1, FKBP7, PPIL3, FKBP10, CHID1, PPIL4, PPIL6

Disease: Arthritis aggravated
UMLS: C0235889
